Organism: Homo sapiens
Source: Human Phenotype Ontology gene annotations

Genes with this phenotype in their diseases (1):
- MMAA (metabolism of cobalamin associated A): methylmalonic aciduria, cblA type (OMIM:251100, 1/1)

Phenotype: Elevated urine 2-methylcitric acid level
Amount of 2-methylcitric acid in the urine above the upper limit of normal.
Identifier: HP:0034662
Synonyms: 2-methylcitric acid high in urine; Elevated urine 2-methylcitrate level
Parent terms: is a Elevated urinary carboxylic acid
